# Mouse Motor Cortex-class-Non-neuronal Cell

Organism: Mus musculus
Source: Enrichr library Azimuth 2023
Set type: marker genes of a cell type
Resource: https://azimuth.hubmapconsortium.org/

Genes (9):
- Apoe (apolipoprotein E)
- Cd81 (CD81 antigen)
- Cst3 (cystatin C)
- Dock1 (dedicator of cytokinesis 1)
- Gab1 (growth factor receptor bound protein 2-associated protein 1)
- Maml2 (mastermind like transcriptional coactivator 2)
- Nfia (nuclear factor I/A)
- Ptn (pleiotrophin)
- Qki (quaking, KH domain containing RNA binding)
